Relations of Homo sapiens CADM3 in MSigDB transcription factor motif sets, through Pathway Commons

CADM3 has its expression controlled by BPTF; CEBPA; FOXA1; FOXO4; SP1.